Gene set: NCI-H1341
Species: Homo sapiens
Database: Harmonizome dataset Sanger Dependency Map Cancer Cell Line Proteomics
Description: cell line derived from Small Cell Lung Carcinoma Metastasis (Cell Model Passports, SIDM00646)
Link: https://cellmodelpassports.sanger.ac.uk/passports/SIDM00646
Set type: cell line
Association: gene-cell line associations by differential expression of genes across cell lines
Measurement: protein expression by mass spectrometry

Higher abundance (100):
SERPINB5, DHX40, RPL21, INPP1, KCNIP3, SERPIND1, TAF5, ASS1, POLR1D, CKB, PLEKHA1, CNOT6L, DENND5B, HSPB1, IFT27, MUC5B, YIPF4, RPS6KB1, TELO2, CEP78, YWHAG, KRT5, HSPB8, NDUFB1, EMC3,
GCFC2, ANAPC7, FNIP2, HSPA4L, RPS15, NDUFS5, VTN, CPNE3, NDUFB2, KRT14, MPP2, MAPKAPK5, PRADC1, BAG3, PUS7, LOC100507393, GSR, CGN, FERMT3, AP1S1, PUM1, POP1, RPS6KA1, POLE4, GTF2A1,
APOE, ENO1, SFN, CLIP2, GTF2I, MYOF, PITPNB, RBM3, ABCF2, UBR5, CRABP1, LACTB, MAPRE3, GIT1, IWS1, ZNF706, PMVK, PNRC1, PARP2, ASNS, MGST3, IRF2BPL, DIS3, LUC7L2, RPS27,
EPPK1, CNOT11, ZNF185, KRT10, ITGB5, BZW2, IQGAP2, ADH1B, OXSM, POLE, CGNL1, SIM2, PBX1, VAMP2, ZNF512B, CHD7, WDR4, YWHAZ, ZFAND1, OR4K3, NEMF, HSD17B11, PAFAH1B3, F5, RBM26

Lower abundance (98):
- COA4 (cytochrome c oxidase assembly factor 4 homolog)
- ARHGAP21 (Rho GTPase activating protein 21)
- DDX55 (DEAD-box helicase 55)
- EDEM3 (ER degradation enhancing alpha-mannosidase like protein 3)
- PDP1 (pyruvate dehydrogenase phosphatase catalytic subunit 1)
- EPB41L2 (erythrocyte membrane protein band 4.1 like 2)
- AGRN (agrin)
- RHOG (ras homolog family member G)
- RCN1 (reticulocalbin 1)
- PSAP (prosaposin)
- ATP7A (ATPase copper transporting alpha)
- U2SURP (U2 snRNP associated SURP domain containing)
- BUD13 (BUD13 spliceosome associated protein)
- LIPH (lipase H)
- RBMS2 (RNA binding motif single stranded interacting protein 2)
- STRIP2 (striatin interacting protein 2)
- KIAA2013 (KIAA2013)
- RAB7A (RAB7A, member RAS oncogene family)
- AFG3L2 (AFG3 like matrix AAA peptidase subunit 2)
- TYMS (thymidylate synthetase)
- ADAMTS2 (ADAM metallopeptidase with thrombospondin type 1 motif 2)
- GOLGA4 (golgin A4)
- EMC4 (ER membrane protein complex subunit 4)
- CTH (cystathionine gamma-lyase)
- CENPP (centromere protein P)
- LAMTOR3 (late endosomal/lysosomal adaptor, MAPK and MTOR activator 3)
- MNAT1 (MNAT1 component of CDK activating kinase)
- ATP6AP1 (ATPase H+ transporting accessory protein 1)
- NAPG (NSF attachment protein gamma)
- PLAT (plasminogen activator, tissue type)
- GNB4 (G protein subunit beta 4)
- TRIP6 (thyroid hormone receptor interactor 6)
- AURKAIP1 (aurora kinase A interacting protein 1)
- STK10 (serine/threonine kinase 10)
- VAPA (VAMP associated protein A)
- HLA-DPA1 (major histocompatibility complex, class II, DP alpha 1)
- RBM17 (RNA binding motif protein 17)
- XRCC4 (X-ray repair cross complementing 4)
- ERLEC1 (endoplasmic reticulum lectin 1)
- THOC1 (THO complex subunit 1)
- TFAP4 (transcription factor AP-4)
- CLCN3 (Cl-/H+ antiporter 3)
- SPRYD7 (SPRY domain containing 7)
- LEMD3 (LEM domain containing 3)
- POLRMT (RNA polymerase mitochondrial)
- ST14 (ST14 transmembrane serine protease matriptase)
- CTSC (cathepsin C)
- EHMT2 (euchromatic histone lysine methyltransferase 2)
- TREX1 (three prime repair exonuclease 1)
- DECR1 (2,4-dienoyl-CoA reductase 1)
- RAB5A (RAB5A, member RAS oncogene family)
- BRD3 (bromodomain containing 3)
- HSD17B12 (hydroxysteroid 17-beta dehydrogenase 12)
- RSRC1 (arginine and serine rich coiled-coil 1)
- H6PD (hexose-6-phosphate dehydrogenase/glucose 1-dehydrogenase)
- RBM22 (RNA binding motif protein 22)
- PRKAR2B (protein kinase cAMP-dependent type II regulatory subunit beta)
- MPO (myeloperoxidase)
- GPC4 (glypican 4)
- DHX33 (DEAH-box helicase 33)
- MLEC (malectin)
- CHERP (calcium homeostasis endoplasmic reticulum protein)
- NKX2-1 (NK2 homeobox 1)
- TRIM27 (tripartite motif containing 27)
- HLA-G (major histocompatibility complex, class I, G)
- GYS2 (glycogen synthase 2)
- MRM1 (mitochondrial rRNA methyltransferase 1)
- UBXN4 (UBX domain protein 4)
- SLC35B2 (solute carrier family 35 member B2)
- HAUS1 (HAUS augmin like complex subunit 1)
- VPS33B (VPS33B late endosome and lysosome associated)
- NCBP1 (nuclear cap binding protein subunit 1)
- MTMR14 (myotubularin related protein 14)
- RPAP1 (RNA polymerase II associated protein 1)
- FOXRED1 (FAD dependent oxidoreductase domain containing 1)
- PPM1D (protein phosphatase, Mg2+/Mn2+ dependent 1D)
- PSMG1 (proteasome assembly chaperone 1)
- KIN (Kin17 DNA and RNA binding protein)
- STAU1 (staufen double-stranded RNA binding protein 1)
- GOLGA3 (golgin A3)
- ATP1B3 (ATPase Na+/K+ transporting subunit beta 3)
- NEDD4L (NEDD4 like E3 ubiquitin protein ligase)
- PCID2 (PCI domain containing 2)
- NUDT8 (nudix hydrolase 8)
- LRRC27 (leucine rich repeat containing 27)
- RDH10 (retinol dehydrogenase 10)
- EPN2 (epsin 2)
- ACOX1 (acyl-CoA oxidase 1)
- NOL8 (nucleolar protein 8)
- SNAP23 (synaptosome associated protein 23)
- TRAPPC5 (trafficking protein particle complex subunit 5)
- SAR1A (secretion associated Ras related GTPase 1A)
- NT5DC2 (5'-nucleotidase domain containing 2)
- SERPINE1 (serpin family E member 1)
- TMEM201 (transmembrane protein 201)
- SELENOS (selenoprotein S)
- CHDH (choline dehydrogenase)
- EIF2AK4 (eukaryotic translation initiation factor 2 alpha kinase 4)
